Organism: Homo sapiens
Source: ChEA3 tissue library, fibroblast
Content: genes co-expressed with the factor in samples of this tissue

Co-expressed genes (300):
LRRC57, ZNF554, CFAP92, AMD1P4, CDKL5, ACACB, MPV17L, ZBTB8A, KRTAP9-6, DNAJC5G, SLC4A5, CYTH4, LRG1, RP11-2I17.1, NWD1, RP11-77H9.1, AC016712.1, KLHL35, UNC13C, DSTYK, ZBTB8B, ZNF793, DCDC1, LAT2, STMND1,
CIMIP5, KCNG4, GALR1, USHBP1, AC010886.2, ZIK1P1, CPAMD8, FCRL2, HCAR1, IFNLR1, FTLP3, FAM227A, ART3, CATSPERG, NFAM1, SLAMF6, ZNF431, TINCR, CCDC122, PTGES3L, SLC60A1, ZC3H12D, CATSPERB, RNASEK-C17orf49, CYP4B1,
FBXL20, FAM221A, ZNF764, CMBL, ONECUT3, PNPLA1, EXPH5, CHRNA7, VMAC, CARF, WDR17, ZNF169, TOGARAM2, C12orf76, CA6, ZNF713, KLRD1, GSDMA, MISO1, ABHD1, DENND5B, GRAMD4P3, DNAH17, AIM2, CYP4V2,
SHISAL2A, MAPT, FCRL1, MRPS33, IGSF6, PRRG4, SHE, PTPN3, PDHX, CSMD3, RP11-617J18.1, RDH13, PPP5D1P, RP11-307A17.2, AC110926.4, CA5A, USF3, BSND, IL40, CNKSR3, LY6G5B, BCL2L15, NOTO, ELOCP33, MPIG6B,
TRPM3, RILPL2, AC009961.2, HAMP, ZNF844, ZNF583, CCDC158, LY9, ANKRD36BP2, LRRC25, DRAXIN, PTK6, SPATA31A7, KCTD18, SLC25A34, ABCB9, MAK, RNF125, AGBL4, CLN3, FN3K, ZNF470, ZNF506, TCF23, MRPS17P1,
GOLGA6L22, AC156455.2, CYP4F3, STAP2, ASB18, IKZF3, SYNE4, AC005281.1, MAPK13, RPL7P41, INPP5B, CCDC30, RP11-483G21.3, SLFN12L, SCML4, LINC02898, TMPRSS3, C2orf81, LHFPL5, CXCR2, RP11-548H18.2, C8orf74, NOS1, F2RL3, RP11-382D8.5,
MT-CYB, PTCHD1, HELB, CEP19, SPATA6L, RP11-231P20.2, BCL2L14, IL2RA, CTB-50L17.14, DIP2A, ACAP1, C2orf15, MED18, RP11-266L9.1, PCDHA10, CMB9-22P13.1, ANKLE1, ANOS2P, STRC, ZNF347, DRC7, PDE4C, CEP126, SIGLEC8, FRRS1L,
ZNF766, FTLP10, GABPB2, SCAI, RSPH3, LCTL, CLDN16, TEX13C, MYO15A, PIGR, ACBD7, ZFP14, PRSS27, FBXW12, AC009967.3, EFHB, CRX, CA1, CFAP69, SPATA21, CTB-1048E9.7, MS4A7, OPA3, MAB21L3, SLC26A8,
DNAAF6, ZKSCAN1, ITGAL, EXOC3L2, OPRD1, HINFP, RP11-7G12.1, HAVCR2, AC005154.7, RHBDL2, RPS3AP40, FBXO27, AFG2A, AC025335.1, ABCA13, SLC35A3, ZNF843, ZNF283, ZNG1F, CR1, SLC16A12, RP11-52B19.10, SPACA9, ATP10B, MED15P9,
BARX2, SPACA6, CYP1A2, LINC02210, AACS, HMGB1P39, AIPL1, CCL22, KCNJ11, RP11-515E23.1, EPC1, PEX26, DHODH, FCAR, TAS2R4, GNG7, TCAF2, SERPINA10, ZNF486, FRG2, KIR3DX1, TSPAN19, RPS6KA5, AP4S1, RP11-461G12.2,
ZNF8, TF, ASPA, IL10, P2RX5-TAX1BP3, CCDC38, CFAP299, AC074019.2, PAAF1, ATP1A4, STX7, IAPP, PCDHA4, MANSC1, CCDC62, EFCAB10, HSD17B13, ZSWIM7, RPAIN, ZKSCAN3, RP11-713H12.1, DIPK2B, INTU, TSLIG3C, AL354828.1,
DAPL1, C12orf60, ZNF148, KCNB1, PLEKHD1, XKR5, RP11-1348G14.1, SV2C, TNFRSF9, BDH1, AIRE, ST3GAL6, DOC2B, TMPRSS11BNL, CTD-2542C24.2, ZNF665, CYP17A1, RP11-454F8.2, RP11-74M13.4, PLIN5, CTC-454I21.3, ZNF442, CYP27C1, PRND, ZNF785

Transcription factor: ZNF585B (zinc finger protein 585B)
